Organism: Homo sapiens
Source: Harmonizome dataset Allen Brain Atlas Prenatal Human Brain Tissue Gene Expression Profiles
Set type: tissue
Association: gene-tissue associations by differential expression of gene across tissues
Measurement: gene expression by microarray

High expression (1092):
TNFRSF18 LOC100130357 ARID3A ALX4 ACTRT1 ABCA11P EIF3A MAPK8 RESF1 PCDHGA2 NSA2 PCDHA9 NBEAL1 LOC100132658 PPP1R12B FASTKD1 CYLC2 PIK3R2 ZNF569 XIST FGD4 SCLT1 RSPRY1 NOPCHAP1 OR4F21
LOC100286895 ZXDC ZNF283 KLHL9 DENND4A RLF NCOA3 SDAD1 LINC00239 MAST2 BRD10 MYO1D SCUBE1 EFCAB13 LINC00942 LOC100506282 TAS2R10 ZBTB48 GAPDH HERC2P4 CWC15 PLRG1 PCDHB19P ZNF761 FCHO2
SET ZNF654 MRPL45 UBE2Q2P1 FSCN3 LOC642929 LINC01144 LOC100289026 ZFP82 PUS3 FAM228A KIF26A QTMAN KLHL20 TAS2R7 TREH GSK3B ARL5B BIRC6 F9 MGC39545 PDX1 CDK13 LYRM4 MAGEB1
SETD6 CHD9 ZFP3 MYMK DPH5 ZNF782 IFNLR1 ALKBH8 DDX17 FBXO25 PGR DIS3L2 ALG10 NRBF2 SAG IFNG ZNF638 MTHFR RPL7 CAMSAP1 RPL23AP32 ZNF223 ZNF812P S100P USP9Y
SLC10A1 GNAT2 TOPORS LOC100131360 APPL1 INO80B OR2AG2 PKD2L1 GEMIN5 ZNF683 PTPRCAP GPRASP3 SNHG12 CDKN2AIP MAGEC3 LINC01530 RUFY2 ZC3H8 MTF2 ZNF776 RSF1 CRYZL1 ZNF286A CD7 MTCL3
RFX7 UTP20 SLURP1 MACC1 DOCK2 MRPL48 CEBPZ KLK8 TTC3 ZNF546 DNAJC18 POGZ NBPF3 ARL14EP ZNF420 NOXRED1 ZNF644 LOC100128108 GLMN HOXC6 TESPA1 HOXC5 IL32 AP5M1 ZNF550
UBE2J1 KIAA1958 CYP3A5 INO80D ZNF708 LRRC3 HDAC9 IL7R CCDC152 KCNQ1OT1 GCNA ANKRD36BP2 ICOS DYRK1B DHX29 TNPO1 FBXL6 DCTN4 CHUK NBPF11 ZNF347 CEP85L SWT1 CSPP1 ZNF493
AGO2 ZNF585B SAA2 NCAM1 MRPS5 LOC344593 KIAA1586 NFYC-AS1 AMER2 ZNF124 LRRC15 KCNJ14 ST13 CHMP3 ZNF582 CDR1 ZCCHC10 RBM27 HECW1 GTPBP8 NPHS2 SLC25A6 ZNF502 HDAC2 CEP57
NOP14 ZNF813 ZNF684 RABL6 TXNL1 SYNJ2BP LRIF1 ZNF236 APOBEC4 NOP58 WDR36 ACOX1 AK3 SLC28A3 OR8K1 AFDN-DT SP9 KCNT1 IARS2 USP42 UBE4B NBPF10 RPL23AP53 AKT3 TET2
ZNF208 MIA EIF3E NBPF15 PEDS1-UBE2V1 RPL28 NSD1 REM2 TTC14 LOC100131479 SRSF11 ZNF43 STEAP4 PEAK1 TMEM245 OR11H1 PPFIA1 CBLC TXK STATH VCF2 TBX6 CCDC136 TSSK3 ZNF826P
ASPRV1 RWDD4 DCAF13P3 LOC391322 ZNF430 C19orf67 ANKRD26 RRN3 NBPF8 TTTY21 SCN8A TCEAL8 LOC401052 POLR1D STH B4GALNT2 TXLNGY KIF5B ITSN1 CPB1 SYCP2L C16orf90 TMX3 ZSCAN16 FAM107B
STX2 TRIML2 PCDHB8 KIN SF1 UPK3A KRTAP19-5 RMND1 LOC441454 LOC643630 ZBTB37 MBOAT2 RGPD4 SPNS1 ZNF292 ZNF695 TNS4 URI1 PDZD8 ZBED8L KMT2C RASA2 CCDC117 TAOK1 BCLAF1
ESD PRKCA RBM34 WDR44 ITGB7 EEF1G TAS2R30 HLTF RBM3 RANBP2 GRIA1 NUP50 LOC283861 RB1CC1 TAF2 GSE1 LEF1-AS1 ALX3 TEX36-AS1 PSMA2 ADPRM IGBP1 ZNF681 AGAP1 BMPR2
ZNF56P RPL23AP7 PTPRD ARMC1 ZNF733P RNF180 ZNF595 TYW1B TMC3 PTPN4 TFAM ZNF552 ZNF736 CEP170 TSLIG2 ZNF99 CROCCP3 ZNF728 TRAPPC8 RPS10 ACP4 LIAS TPT1 TMEM174 CAPN11
CYP2F1 SLC9A2 MAP4K5 NAA35 TRIR DNTTIP2 RPS26P11 USP33 CCAR1 THADA MTMR1 HOXD9 PRR14L OSGIN1 CEP290 LOC284009 ATG12 ZNF22 KMO NAA16 RNPC3 LINC00907 VASH1 ORC5 ZNF148
TAS2R4 CSDE1 ELF2 ZNF675 RHAG CYP3A4 MIR17HG SAMD1 TNKS USP47 CHRNB3 TRIM63 ZNF141 PGLS USP13 TAF1D KDM4A PCDHA13 ZNF133 ASIC3 CNGB1 IFT81 UPF3B ZNF880 RPL22
ZNF626 NDUFAF7 DDX59 SMNDC1 RAB37 RNF216P1 PCDHAC1 OR13F1 REXO1 SPINK5 OR4C11 METAP2 TCEANC GRTP1 PLCG1 RPS27A SAMD4A CALHM3 ZNF598 POM121L12 RPP38 SRP72 SEPTIN14 TNRC6A ZC2HC1B
HYAL1 DSG1 FAM215A USP7 PPP1R12A OR5AC2 UBE3A SLC4A5 LPGAT1 NOL10 FAM25A ACCSL ZNF260 INTS6 UGT2A3 USPL1 OR2L8 ANKRD49 KMT2E ZNF160 TCF4 ZNF737 MAGEC1 RPS9 MTR
RIF1 STAU2 S100G ZNF962P TP53TG5 KRTAP4-3 GOLGA4 NHSL2 KRTAP4-8 MIA2 AKAP7 C12orf57 ATG3 GARIN2 DAPP1 PRP4K RETN RUNX3 KRIT1 NFAT5 TSTD2 ZNF479 CCDC186 KLF10 SARDH
ERCC6L2 FOXG1 FLJ43681 ZNF678 ZNF625 HDIP1 S100A12 PFDN5 RPL26L1 ZNF7 GALNT6 PRDM2 YTHDC1 BOD1 LOC731157 ZNF561 ADRA2C MAP3K2 MOSPD1 TP73 TTLL7 CNBD1 ZNF586 MAGEE2 THAP1
CAND1 TAF10 ZNF800 ZNF138 KRTAP19-4 STX6 LRRC37A16P FASN ZBTB44 CCRL2 BRK1 PRKAB2 MYNN CREBRF EIF4BP3 RPS4Y2 BTF3 KDM2A EEF1A1 H2AC25 CCDC112 ZNF337 LRRC24 MCCD1 PAPOLA
LSM5 KRT6C ZKSCAN8P1 RTRAF POFUT1 TCF21 MAB21L2 DNAH17 ZNF714 TRPM7 RC3H1 CRPPA CEP20 OR4C45 VIRMA CAAP1 GOLGA8A BAHCC1 LOC441728 ZNF512B FSAF1 CRBN EIF3D KBTBD8 TATDN1
RMP64 COL26A1 RRP15 DDX21 ATP5PDP3 ZNF492 PUDP ZSCAN31 CASR ZNF132 NOA1 AMOTL1 RBMXL3 TTL RPS10P7 ZNF429 ARID2 MPC2 LUC7L3 ZNF529 SLC24A1 GXYLT1 FGL1 DNAJC3 ZNF791
BDP1 NPM1 OBI1 RNMT ZNF674 KRTAP19-7 AIMP1 FCER1A NUP88 RPL21P44 SLC45A2 RPS17 KDM5B RPL36A LINC00896 ATP5PB NBPF1 CACNA1F KLF17P1 CT62 MTIF3 NFYA NDUFB4 ELOVL6 CLIC2
GOLGA8J YY1 MIER1 BLOC1S6 GNA13 ZSCAN26 F5 PTBP3 TERT SIGLEC1 ZNF738 RPLP0 GLTPD2 GID4 ZNF343 HELZ2 CWC27 CCNT2 ATP5MJ LYPLA1 PHF20 PTH CTSS AKAP17A F11R
MED17 TGS1 RPS14 OR5D14 SIGLEC6 LOC100288908 CDPF1 ACAD11 LINC02914 LTB4R2 ZSCAN2 PHF6 KLF13 LOC100130264 PXK NACAD ZNF730 RNASE9 ARB2A CSNK1D VPS50 CLDN8 LCOR KRT8P41 BCAP29
SECISBP2 PDS5B REDIC1 MMP12 SIGLEC14 TRIM64B EIF4B WNK1 LOC728673 UBXN4 GOLGA6L5P PLPPR4 SLC4A1 GJA9 KIAA0087 PHLDB1 MED13L OR2T6 PAXBP1 ZNF433 RPS23 FLJ11292 ALDH8A1 ZNF200 DCP2
IL36RN ZFP37 EIF3LP3 RAET1E LMOD2 PLAA RPL34 EEF2K CHD1 LINC01551 LYST KLF3-AS1 TRMT10C ARNT2 BTN1A1 LOC401242 ABCB8 PRRG3 RPL23A N4BP2L2 C9orf85 ZNF117 CCDC141 SLC2A3P1 RBP3
HBS1L DIS3 TOMM22 SLC2A7 FAM133B FBXO22 HTR3A GCKR STK38L C10orf71 LOC554174 LLPH ZCCHC7 FRG1BP PADI6 AHSP ZNF33B LINS1 XPO1 ZNF491 SLK STEEP1 NVL NUTM1 MAGEB16
AOC1 OR2T27 APOH PCNX2 HCG26 NAA25 SIGLEC7 LCLAT1 H4C7 LOC100129321 ERMN AMIGO2 NPAS1 CLIC3 NCR2 NEK1 ASTE1 RALGAPA2 ZDHHC20 HNRNPCL1 BCL2L11 RPL37 LEKR1 KERA HTR3D
MALAT1 SMIM10 LOC93622 BSN FLJ36848 EIF5AL1 SENP6 EXOC5 LMOD3 PPTC7 PTGS1 NNT TTLL10 NACA4P ATE1 PRM2 ESF1 NUP93 JMJD1C LOC100129484 SLC46A3 NF1 NEMF SERINC5 INTS4P2
GAPDHS GMEB1 COBL SLC25A24 TMEM200C RPL34-DT ZNF726 PCBP1-AS1 STAG1 SHPRH ITCH LINC02873 DHX15 CCL14 CAGE1 LRRC8D RPL24 GNGT2 SFN CARD18 NFIB PLGLB1 EIF2S3 KIF12 ZNF85
CEP57L1 SEL1L RPL36AL ZNF284 ASAP1-IT1 IRX6 RO60 CCDC185 TNFRSF25 ADRA1A OR8U3 CCDC183 CRX C18ORF21 CLEC2A CPM AMHR2 KANSL2 C9 ZNF92 LYG1 SAA1 CEP15 TBC1D4 LINC02145
BMI1 ZNF137P FOXO3 CARD17P ESCO1 CLVS2 C4orf46 RLIM LMOD1 WFIKKN1 NADSYN1 GEMIN8 MAN1A2 HOXA7 PROS1 CTAGE15 FSD1L GLIS3-AS1 HEMGN ZNF383 ZNF81 SPMIP2 SH3PXD2A LOC729173 KIRREL3-AS3
GOLGA6L9 PROKR1 YBEY NIFK HCCAT5 LTN1 ANKRD22 MRPL30 ZNF676 HMGXB4 ARHGAP11A LOC441601 NIBAN1 PRKCI OR2T34 SRRM5 ZNF705A GK2 FBXO34 OR2T12 KLF8 OR8K5 ABHD6 RNF111 RNASE10
DICER1 NAT9 ZNF287 B4GALNT4 RETNLB SNRPD2P1 RPS15 ZBTB8A DMP1 SERPINA4 SULT1B1 CLK4 SERPINB7 TAPBPL ZBTB43 H1-7 RPL29P2 C11orf86 ALDH18A1 CHST15 EIF3H GPR161 EPB41 PDCD2 PXYLP1
SLU7 AIM2 CHMP5 PLA2G4E LINC00261 PPP2R5E HSF2 OR2L2 SEPTIN7P2 IBTK ATAD2B SLC26A2 TLX3 FANCB CDV3 LOC730110 FXR1 HYLS1 GOLGA6L1 ATXN7L3B LINC01590 DCX GOSR1 GDNF CCDC144A
ATP6V1G1 ADAM8 P2RY1 OR10K1 ZNF44 IQCF5 RPL17 RPSA RPS4Y1 SETD2 RPL31 CHD2 STT3B PDCD10 MSRA HPD EIF4G3 RPP21 CCDC144NL PSMA7 EIF2S2 ZNF701 CAV3 SLC35A2 C6orf120
RELN SGTB TRIM34 BMS1P1 SLC5A5 ZNF700 ST13P1 CD28 DENND5B C1orf185 GRHL3 MXI1 TCEANC2 FASTKD3 PUM2 COG3 ALPK3 ZNF398 CSTL1 MCUR1 C4orf33 ATP2A3 CDKN2A HNRNPA1L2 QNG1
IL17REL ANKRD36B PSMA8 ZNF277 ACVR2B GRK7 TRIM38 FCRL3 ZEB1 ERBB4 FAM171B COPS2 CPO ODAM FOXR2 ZBTB12 GPR183 SMR3B UVRAG ZBTB26 YWHAH-AS1 TOR1AIP2 C8orf44 CCNT1 CABP1
CCSER2 ABCE1 AFP TFB1M ZNF28 RNF168 HCN2 FIBCD1 NPM1P39 LOC284926 CCDC59 LOC441666 MTERF3 BAG5 SLAMF8 EP300 ABI3 MMP16 LRIT2 FBXL3 RSL1D1 SPPL2C POLG2 SEC24A HHLA1
RPUSD4 BCORP1 MGAT5 NLRC4 TIPRL RPL32P3 UTF1 RPL5 LRTM3 RAB2A EDRF1 SSBP4 NRAP THUMPD1 ZNF416 MOGAT2 EXOC6 INTS7 BPTF VSIR PXDNL LZIC CPLX4 GUCA2B MYCT1
ERCC8 KIF1C SSR4 FBXO28 TMPRSS11F ANGEL2 KRABD2 CIMIP5 KBTBD3 LOC100129455 GLYR1 CAB39 OR4P4 SMG1P1 PECR LOC100129478 GPATCH11 C1QTNF3 ZDBF2 SUGT1 SPATA16 TBC1D16 VTN RAC3 CBX5
RHNO1 CBFB APOA4 PTEN SPACA3 LOC644083 STRBP CYP3A7 N4BP2 ZNF24 ZNF100 PTRHD1 ZSWIM9 AGAP2-AS1 FLJ20518 INSM2 LOC284825

Low expression (506):
SLC2A8 SLC6A16 TNK2 LYZL1 SLC67A1 ACAA1 MME CHRNG CTSL KEAP1 TBC1D22B WDR87 CGAS POU2F3 OR5B21 STX4 NPEPL1 CDHR1 PPP1R3G UQCC1 OR51B5 HSPB6 DNAH12 BMP15 NMB
NT5E ITM2C ARAP2 TFR2 MYDGF SLC50A1 MLLT1 SGSH AARS1 PPY2P C1orf74 SV2C SLC39A5 NCBP3 SRPRA GCDH GASK1A EMC10 AKR1B1 DUOXA1 MMACHC NRN1L CFAP70 CTNS LRRN4CL
KLHL12 TM9SF1 SLC22A17 TFCP2 BAIAP3 SLC6A5 SLC38A12 SH2D7 GPR45 PYCR2 TPST1 DNASE1L2 TNFRSF10A TRAM2 DNAJC5 TSPAN3 SCARF2 SPACA5 MDK LRRC75B NEB SMPDL3B EIF4G1 NPPB CERS1
ABCF3 CAMKMT MANBAL LHPP AHCYL2 TPI1P2 LDHD NELFA TRPM5 S100A5 ATG7 TPI1 PSTPIP1 BMP8A AVPI1 OLFML2B OR5F1 FGGY SLIT3 PDIA4 NCMAP RPS26 LY6S-AS1 TMEM8B FZD10-AS1
HEXB HOXD8 FN3KRP NUP214 FOXN3-AS1 PEA15 RBM23 ANG CTSL3P CIMIP2A ADIPOR1 BLMH ACSM2A HMGCL CCDC159 RARRES1 RNF26 ANGPTL6 TRIM26 UNC93B1 KCND1 NMU IGHG4 HLA-DMA KLHDC8B
YBX2 TAF6L LINC00574 ACTN4 NEURL3 ASCL4 ZNF691 ECH1 DOLK LONP2 GPR39 EEF1A1P9 RIPK2 TMCO6 SCAMP1-AS1 RHBDF1 PLA2G5 PACSIN2 AKR1B10P1 SURF4 FLJ13224 GMPPA STIM1 PLAC1 TMEM248
GP9 PAMR1 MB TLCD3A ADCY8 MAEA DPAGT1 DDIT3 BCKDK GLP2R RNASE13 LPA OSBPL1A FBXL13 KLHDC9 TSC22D4 ADGRE5 KCNA5 LINC00339 MGST1 PCCA SIK2 CFAP90 ENKD1 RMDN3
SPPL2B ADORA2A-AS1 SOD1 PCP2 POTEI DPH6 ZSCAN1 PIAS3 ADIPOQ UQCC3 MAEL UGT2A1 NDUFAF1 EPHX1 SPAG16 PALM2AKAP2 MLPH DXO TMC4 DHDH POLA2 ABCD1 FLOT2 CMTM1 RETREG2
FERMT1 CDK2AP2 OR2J2 PRXL2B SEPTIN12 SGSM2 C1orf122 CACNA2D4 OR13C8 C11orf68 INHBB CLDN9 DPM2 NUAK2 SMTNL1 SIRT3 RTL8C PSAP BCAT2 NDUFS6 INGX PLIN5 LGI2 DCT ALDOC
FAM86C2P ATP9B TMEM53 CDS2 PER3 RPUSD3 ADGRF3 DCUN1D2 PRSS54 TFF3 ZC2HC1C DICER1-AS1 ILK GLB1L LOC100289361 MPP7 URB1-DT WDR6 MAOB ERCC2 C8orf33 NUDT18 POLDIP2 MAPK8IP1 PLCH1
BIN3 RNLS TNP2 BAK1 MATN1-AS1 KCTD19 ZDHHC24 CYP11A1 SRA1 OR2Y1 NDRG4 LOC729603 ETS2 PRLR CRELD1 PTGER4P2-CDK2AP2P2 DENND2A DTNA MUC20 FAIM2 NMUR1 GAGE12J TRIM45 SCAMP4 ZNHIT1
ZBTB7B CST5 CLSTN3 PIPOX OR10A5 NUDC NPY6RP TNFSF9 CNMD MLF2 LOC393078 OR4A16 CCNA1 NPAP1 MBOAT7 ZP3 ACTN1 VPS52 DENND6B ABHD11 ENGASE CSPG5 SNCG TIPE1 ASH2L
TUBB2A CYP46A1 CYB5R1 RUFY1 SLC29A3 CSRP3 ANAPC2 TRPM4 CCDC12 SLC7A8 TMEM62 LRRIQ4 GNL1 AGTRAP SIAE ODF4 FAM117A SMCO4 CHST6 SRI SPATA19 KRT25 RCC1L SH2B1 LINC00313
B3GAT3 CYP1A1 ETV4 RAB5A DHRS7B ECHS1 SRRD MAP3K4 NOMO2 FOXN3-AS2 ACTG2 GLDN RAB41 LOC100129361 UQCC2 RANGRF SMIM7 ADGRA1 CST3 STK17A ORAI3 MYF6 PDIA3 S100PBP MC4R
SNX33 NCSTN LRRC69 CEPT1 TFPT ITPKC MEST STIP1 PARVB TMEM178A RFNG OR1S2 DDR1 LOC729680 CMTM5 LINC00052 MTARC2 CLDN7 LOC401357 IGFL2 KLK3 NOTCH1 DHRS7 PM20D2 SLC30A2
ZMAT5 ZDHHC4 NUBP1 ZC3HC1 LSR ARID5B LINC02716 C16orf82 ZFYVE1 PLEKHJ1 BSG ATF7IP2 MOV10L1 ELMO2 LINC00545 CLCN1 SFTPD ACSM5 SHISA4 UBQLN4 TADA3 SLC13A5 CLCN7 KPNA2 FIZ1
GATD3 SKIC2 PPL LORICRIN CCL21 SPAG17 MAGED1 TUSC2 PIGV LIPA CSTPP1 SMAD1 ACHE COG1 CPLANE1 P4HB PFN1 TPPP3 KCNJ5-AS1 SLC20A2 DHRS12 COPRS RARA ADGRG1 SACK1E
RHBDD1 TRAPPC12 TMEM144 MRPL4 ISOC2 OR1F2P PIGQ KREMEN2 DRC1 CYP4F35P WFS1 CXCR2P1 UCN PIGT CYP19A1 SCAMP3 PIM2 LINC01312 TRIM47 OR14I1 CDKL1 MFRP ZNF835 PSENEN TCTA
IL10 LRRFIP2 PLPP2 IRAG1-AS1 CHMP6 EML2 COMT FDX2 ARSG SLC35A4 NTN1 LINC00900 NPFF RECQL5 GDPD4 USP18 PDIA3P1 GAL3ST4 COLCA1 C3orf85 IL17RB SNN CPTP KIF18B ITPKA
ZNF648 COA3 ZNF875 PAPPA SLC44A3 COG8 C2orf72 PEX5 SLCO4C1 SLC61A1 MARVELD1 GLG1 TMED9 AIFM3 DCAF15 SLC25A15 BABAM2 MAD1L1 TJAP1 SSMEM1 REG1A CITED1 PNKD CD82 CTAG2
POLR2E DYNC2I2 EEF2KMT PHACTR2 SLC25A51P1 CGN

Gene list: MZ in lateral temporal-occipital cortex
